Disease: ocular albinism 1
Species: Drosophila melanogaster
Database: Alliance of Genome Resources disease annotations
Description: An eye disease that is characterized by reduced pigmentation of the iris and the resulting impairment of visual acuity without significantly affecting the color of skin or hair and has material basis in mutation in the GPR143 gene that encodes segments of the melanosomes that stores melanin.
Identifier: DOID:0050633
Synonyms: Nettleship-Falls type ocular albinism; OA1; ocular albinism; Ocular Albinism Type 1; ocular albinism type I
Parent terms: is a Albinism
Child terms with annotated genes: ocular albinism with sensorineural deafness (1)
Evidence codes: IEA electronic annotation

Associated genes (1):
- CG1090 (uncharacterized protein): implicated via orthology, IEA based on Slc24a5 (Mmu)

Further genes annotated to more specific terms (1):
- Mitf (mitf)
